# increased histone H3-K9 dimethylation at rDNA during vegetative growth

Organism: Schizosaccharomyces pombe
Source: PomBase single-locus phenotype annotations

A cellular process phenotype observed in the vegetative growth phase of the life cycle in which the dimethylation of lysine at position 9 of histone H3 occurs to a greater extent than normal at ribosomal DNA.

Genes whose perturbation gives this phenotype (4):
- dbl2 (DNA recombination protein Dbl2): dbl2delta (deletion, Chromatin immunoprecipitation experiment) PMID:33511417
- tor2 (TORC1 serine/threonine protein kinase Tor2): tor2-L2048S (amino_acid_mutation, Not assayed or wild type, Chromatin immunoprecipitation experiment) PMID:37913773
- tor1 (TORC2 serine/threonine protein kinase Tor1): tor1delta (deletion, Chromatin immunoprecipitation experiment) PMID:41258116
- cid14 (TRAMP complex poly(A) polymerase subunit Cid14): cid14delta (deletion, Chromatin immunoprecipitation experiment) PMID:28541282

Identifier: FYPO:0006074
Synonyms: increased histone H3 K9 dimethylation at rDNA during vegetative growth; increased histone H3-K9 dimethylation at ribosomal DNA during vegetative growth; increased histone H3K9 dimethylation at rDNA during vegetative growth; increased histone H3K9me2 at rDNA during vegetative growth; increased histone lysine H3 K9 dimethylation at rDNA during vegetative growth
Parent terms: is a increased histone H3-K9 dimethylation during vegetative growth
